# GO0071044 histone mrna catabolic process

Organism: Homo sapiens
Source: miEAA, miRWalk GO mature

microRNAs (54):
hsa-miR-324-5p, hsa-miR-98-5p, hsa-miR-93-3p, hsa-miR-34a-5p, hsa-miR-181a-5p, hsa-miR-30a-5p, hsa-miR-193b-3p, hsa-miR-18a-3p, hsa-miR-100-5p, hsa-miR-186-5p, hsa-miR-18a-5p, hsa-miR-375-3p, hsa-miR-331-3p, hsa-miR-342-3p, hsa-miR-128-3p, hsa-miR-92a-3p, hsa-let-7c-5p, hsa-let-7b-5p, hsa-miR-374a-5p, hsa-miR-183-5p, hsa-miR-93-5p, hsa-miR-129-2-3p, hsa-miR-222-3p, hsa-miR-503-5p, hsa-miR-3144-3p,
hsa-miR-374b-5p, hsa-miR-421, hsa-miR-423-3p, hsa-miR-17-5p, hsa-miR-26a-5p, hsa-miR-19b-3p, hsa-miR-615-3p, hsa-miR-629-5p, hsa-miR-155-5p, hsa-miR-196a-5p, hsa-miR-130b-3p, hsa-miR-96-5p, hsa-miR-192-5p, hsa-miR-26b-5p, hsa-miR-148b-3p, hsa-miR-193a-3p, hsa-miR-590-3p, hsa-miR-320a-3p, hsa-miR-101-3p, hsa-miR-484, hsa-miR-10a-5p, hsa-let-7e-5p, hsa-miR-148a-3p, hsa-miR-1301-3p, hsa-miR-24-3p,
hsa-miR-769-3p, hsa-miR-101-5p, hsa-miR-335-5p, hsa-miR-30c-5p
